Organism: Gallus gallus
Source: Gene Ontology annotations
Aspect: biological process
Evidence codes: IEA electronic annotation

Genes annotated directly (2):
- VPS13C (vacuolar protein sorting 13 homolog C): involved in, IEA
- HTRA2 (HtrA serine peptidase 2): involved in, IEA

GO term: negative regulation of type 2 mitophagy
Any process that stops, prevents or reduces the frequency, rate or extent of type 2 mitophagy.
Identifier: GO:1905090
Synonyms: negative regulation of Park2-mediated stimulation of mitophagy in response to mitochondrial depolarization; negative regulation of parkin-mediated stimulation of mitophagy in response to mitochondrial depolarization; negative regulation of PRKN-mediated stimulation of mitophagy in response to mitochondrial depolarization
Parent terms: is a negative regulation of mitophagy; is a regulation of type 2 mitophagy
Regulates: negatively regulates type 2 mitophagy
